microRNA set: negative regulation of peptide hormone secretion (GO:0090278)
Species: Rattus norvegicus
Database: miEAA, GO Annotations indirect mature

microRNAs (1):
- rno-miR-27a-5p
